Organism: Homo sapiens
Source: Enrichr library DisGeNET
Set type: genes associated with a disease
Resource: https://www.disgenet.org

Genes (28):
- ACSBG1 (acyl-CoA synthetase bubblegum family member 1)
- AICDA (activation induced cytidine deaminase)
- AR (androgen receptor)
- BAX (BCL2 associated X, apoptosis regulator)
- BCL2 (BCL2 apoptosis regulator)
- BCR (BCR activator of RhoGEF and GTPase)
- CCL5 (C-C motif chemokine ligand 5)
- CCND1 (cyclin D1)
- CD19 (CD19 molecule)
- CXCL10 (C-X-C motif chemokine ligand 10)
- CXCL13 (C-X-C motif chemokine ligand 13)
- FGFR3 (fibroblast growth factor receptor 3)
- GCSAM (germinal center associated signaling and motility)
- ICOS (inducible T cell costimulator)
- ICOSLG (inducible T cell costimulator ligand)
- IFNG (interferon gamma)
- IL10 (interleukin 10)
- LOC102723996 (ICOS ligand)
- MIP (major intrinsic protein of lens fiber)
- NFKB1 (nuclear factor kappa B subunit 1)
- PDLIM7 (PDZ and LIM domain 7)
- RAPH1 (Ras association (RalGDS/AF-6) and pleckstrin homology domains 1)
- TCL1A (TCL1 family AKT coactivator A)
- TCL1B (TCL1 family AKT coactivator B)
- TP53 (tumor protein p53)
- TSC1 (TSC complex subunit 1)
- TXNIP (thioredoxin interacting protein)
- TYMS (thymidylate synthetase)

Gene list: Lymphoid hyperplasia
